Ostreococcus lucimarinus CCE9901: curated Gene Ontology annotations
Source: UniProt-GOA
Evidence codes: ISS sequence or structural similarity

chloroplast protein-transporting ATPase activity (molecular function, GO:0016464)
- secA (Protein translocase subunit SecA, chloroplastic): enables, ISS

methionine adenosyltransferase activity (molecular function, GO:0004478)
- METK-1 (S-adenosylmethionine synthase): enables, ISS
